# Rel homology domain

Organism: Homo sapiens
Source: Harmonizome dataset InterPro Predicted Protein Domain Annotations
Set type: protein domain
Association: protein-protein domain associations by sequence similarity to domain signatures
Measurement: association by computational motif search

Genes (10):
- NFAT5 (nuclear factor of activated T cells 5)
- NFATC1 (nuclear factor of activated T cells 1)
- NFATC2 (nuclear factor of activated T cells 2)
- NFATC3 (nuclear factor of activated T cells 3)
- NFATC4 (nuclear factor of activated T cells 4)
- NFKB1 (nuclear factor kappa B subunit 1)
- NFKB2 (nuclear factor kappa B subunit 2)
- REL (REL proto-oncogene, NF-kB subunit)
- RELA (RELA proto-oncogene, NF-kB subunit)
- RELB (RELB proto-oncogene, NF-kB subunit)

Link: https://www.ebi.ac.uk/interpro/entry/IPR011539
